INPP5B
Homo sapiens, miEAA, miRTarBase mature

microRNAs (7):
- hsa-miR-1284
- hsa-miR-1537-3p
- hsa-miR-187-3p
- hsa-miR-26b-5p
- hsa-miR-4796-5p
- hsa-miR-521
- hsa-miR-6807-5p
